GO term: regulation of membrane repolarization during ventricular cardiac muscle cell action potential
Species: Sus scrofa
Database: Gene Ontology annotations
Description: Any process that modulates the frequency, rate or extent of membrane repolarization during ventricular cardiac muscle cell action potential.
Identifier: GO:1905024
Parent terms: is a regulation of ventricular cardiac muscle cell membrane repolarization; is a regulation of membrane repolarization during cardiac muscle cell action potential
Regulates: regulates membrane repolarization during ventricular cardiac muscle cell action potential
Child terms with annotated genes: positive regulation of membrane repolarization during ventricular cardiac muscle cell action potential (1)
Aspect: biological process
Evidence codes: IEA electronic annotation

Genes annotated directly (1):
- CASQ2 (calsequestrin 2): involved in, IEA

Further genes annotated to more specific terms (1):
- RNF207 (ring finger protein 207)
